Gene set: GOBP_RETINA_HOMEOSTASIS
Species: Homo sapiens
Database: MSigDB 2026.2.Hs, GO biological process
Description: retina homeostasis
Exact source: GO:0001895

Members (47):
- CDHR1 (cadherin related family member 1)
- USH1G (USH1 protein network component sans)
- RDH12 (retinol dehydrogenase 12)
- BBS12 (Bardet-Biedl syndrome 12)
- USH2A (usherin)
- MKKS (MKKS centrosomal shuttling protein)
- ARMS2 (age-related maculopathy susceptibility 2)
- ESRRB (estrogen related receptor beta)
- BSG (basigin (Ok blood group))
- PROM1 (prominin 1)
- RPE65 (retinoid isomerohydrolase RPE65)
- TMEM216 (transmembrane protein 216)
- ANK3 (ankyrin 3)
- RP1L1 (RP1 like 1)
- BBS2 (Bardet-Biedl syndrome 2)
- RAB28 (RAB28, member RAS oncogene family)
- TULP1 (TUB like protein 1)
- DRAM2 (DNA damage regulated autophagy modulator 2)
- USP45 (ubiquitin specific peptidase 45)
- SLC28A2 (solute carrier family 28 member 2)
- BBS10 (Bardet-Biedl syndrome 10)
- ADGRV1 (adhesion G protein-coupled receptor V1)
- CRB2 (crumbs cell polarity complex component 2)
- SPATA7 (spermatogenesis associated 7)
- BBS1 (Bardet-Biedl syndrome 1)
- LCA5 (lebercilin LCA5)
- PCDH15 (protocadherin related 15)
- IQCB1 (IQ motif containing B1)
- USH1C (USH1 protein network component harmonin)
- CDH23 (cadherin related 23)
- CIB2 (calcium and integrin binding family member 2)
- ATP1B2 (ATPase Na+/K+ transporting subunit beta 2)
- SLC2A1 (solute carrier family 2 member 1)
- NPHP3 (nephrocystin 3)
- BBS4 (Bardet-Biedl syndrome 4)
- CDH3 (cadherin 3)
- NXNL2 (nucleoredoxin like 2)
- MAK (male germ cell associated kinase)
- POC1B (POC1 centriolar protein B)
- RP1 (RP1 axonemal microtubule associated)
- WHRN (whirlin)
- CCDC66 (coiled-coil domain containing 66)
- CLRN1 (clarin 1)
- CNGB1 (cyclic nucleotide gated channel subunit beta 1)
- NXNL1 (nucleoredoxin like 1)
- ARAP1 (ArfGAP with RhoGAP domain, ankyrin repeat and PH domain 1)
- SOD1 (superoxide dismutase 1)
